microRNA set: GUCUCUG
Species: Homo sapiens
Database: miEAA, miRBase Seed family mature

microRNAs (1):
hsa-miR-593-3p
